Organism: Homo sapiens
Source: DSigDB
Evidence: text mining of abstracts

Genes named with it (1):
- ALB (albumin): PMID 20557053, 22260748, 23329422, 25076952, 22132859

Compound: Avenin
